Structure: maxillary sinus epithelium
Species: Mus musculus
Database: Alliance of Genome Resources curated wild-type expression
Identifier: EMAPA:38122
Parent terms: part of maxillary sinus
Child terms with annotated genes: maxillary sinus gland primordium epithelium (1)
Aspect: anatomical structure

Genes expressed here (1):
- Rara (retinoic acid receptor, alpha): (TS23, RNA in situ) PMID:9240560

Further genes annotated to more specific terms (1):
Fgfr2
